Gene set: Withdrawal disorder
Species: Homo sapiens
Database: Enrichr library Jensen DISEASES
Set type: genes associated with a disease
Resource: http://diseases.jensenlab.org/

Genes (20):
- AR (androgen receptor)
- CCK (cholecystokinin)
- CHRNA4 (cholinergic receptor nicotinic alpha 4 subunit)
- CRH (corticotropin releasing hormone)
- FOS (Fos proto-oncogene, AP-1 transcription factor subunit)
- HTR7 (5-hydroxytryptamine receptor 7)
- JAG1 (jagged canonical Notch ligand 1)
- KLK3 (kallikrein related peptidase 3)
- MLST8 (MTOR associated protein MLST8)
- NPFF (neuropeptide FF-amide peptide precursor)
- NPL (N-acetylneuraminate pyruvate lyase)
- NPS (neuropeptide S)
- OPRM1 (opioid receptor mu 1)
- OXT (oxytocin/neurophysin I prepropeptide)
- PDYN (prodynorphin)
- PENK (proenkephalin)
- POMC (proopiomelanocortin)
- RRP1 (ribosomal RNA processing 1)
- SNORD50A (small nucleolar RNA, C/D box 50A)
- TRIM13 (tripartite motif containing 13)
